Set: endocytic recycling (GO:0032456)
Species: Drosophila melanogaster
Database: FlyEnrichr library GO Biological Process GeneRIF
Set type: genes linked to the term through PubMed papers that mention both

Genes (18):
192347, Amph, aPKC, aux, BicD, Chc, Git, mop, mys, N, numb, nwk, Osi21, Rab11, Rab4, Rme-8, shi, wash
